PD001604
Homo sapiens, Probes & Drugs

Targets (20):
- IMPA1 (inositol monophosphatase 1): biochemical pActivity 4.9
- KDM4E (lysine demethylase 4E): biochemical pActivity 5.78
- RELA (RELA proto-oncogene, NF-kB subunit): biochemical pActivity 5.41
- SMN1 (survival of motor neuron 1, telomeric): biochemical pActivity 6.05
- THRB (thyroid hormone receptor beta): biochemical pActivity 5.4
- NPC1 (NPC intracellular cholesterol transporter 1): biochemical pActivity 6.3
- NFKB2 (nuclear factor kappa B subunit 2): biochemical pActivity 5.41
- LMNA (lamin A/C): biochemical pActivity 5.55
- FFP: biochemical pActivity 5.3
- ALDH1A1 (aldehyde dehydrogenase 1 family member A1): biochemical pActivity 5.28
- RAB9A (RAB9A, member RAS oncogene family): biochemical pActivity 6.6
- CYP3A4 (cytochrome P450 family 3 subfamily A member 4): biochemical pActivity 5.5
- NFKB1 (nuclear factor kappa B subunit 1): biochemical pActivity 5.41
- MAPT (microtubule associated protein tau): biochemical pActivity 5.57
- CTSV (cathepsin V): biochemical pActivity 4.92
- HSD17B10 (hydroxysteroid 17-beta dehydrogenase 10): biochemical pActivity 5.6
- HPGD (15-hydroxyprostaglandin dehydrogenase): biochemical pActivity 6.25
- RXFP1 (relaxin family peptide receptor 1): biochemical pActivity 4.5
- AMPC: biochemical pActivity 5.75
- TP53 (tumor protein p53): biochemical pActivity 6.0
